# H2AFZ H1-hESC hg19

Organism: Homo sapiens
Source: Enrichr library ENCODE Histone Modifications 2015
Set type: genes marked by a histone modification in a cell type, from ChIP-seq
Resource: http://genome.ucsc.edu/ENCODE/downloads.html

Genes (2000):
C5AR1, SPG11, HRH1, CARD14, EME2, SGO2, TCEANC, AAAS, UBL5, LOC100131067, APMAP, SCFD2, TNK1, LRG1, CUL1, NCKAP1L, AFG3L1P, RPS23, MTX3, VPS35, SEC24C, GORAB, CARD8-AS1, TMEM266, EREG,
APEH, SNORA78, CCDC15, LOC100506474, IDNK, DROSHA, SLC25A43, SLC12A2, BORCS7-ASMT, FBXL18, ZNF600, FXR1, MYCBP, ZNF461, MAP3K13, PRDX2, CDC73, EYS, MIR520C, NUP160, UBE2U, AP2B1, POGLUT1, SSH3, TFEC,
RASSF1, GPATCH2L, NDST4, TIMM22, SLX9, LHFPL1, CPN1, CD53, PELP1, RSPH4A, CPT2, CDK7, SREK1IP1, CAND1, LOC100270804, ACSS1, EFCAB7, BBS7, GJB5, NCSTN, NAGLU, ZNF132, TACC2, GLMN, UMPS,
HTRA4, ENDOG, MAPKAP1, GJA8, IMP3, TAF1A, ADCY4, IL17D, SHQ1, CYB561D2, MCMDC2, USP18, ZBTB37, TRIM67, MMS19, BAG5, SAFB2, SOFU1, GNPDA2, PCDHB3, CFAP53, ZNF551, PREX2, CENPM, GPR61,
SAFB, ZNF805, TFB1M, NAA30, RPRD1A, CFAP20DC, LIMK2, PTF1A, SH3RF1, SLC22A20P, AK1, SLC5A10, SEC24A, LAD1, CPSF1, ADAMTS6, CRB1, APBB3, SLMAP, LOC100506844, FAM168B, PRRG4, MAP2K6, FAM185A, DOK5,
MIS12, RGR, SERPINB2, PCSK4, GPX3, HSD17B11, FSBP, PROCA1, EFHB, ZNF566, CDC25A, FASTKD2, BLZF1, VSIG10, RUNDC3B, HS2ST1, ACTR2, PEX11A, VPS16, ZNF563, BPNT1, HSPB8, KDELR3, ZCCHC10, NOAZFP,
SPATA6L, CC2D2B, CCR8, RBMX2, LOC100287177, RPN2, CCDC169-SOHLH2, CDK5RAP1, LGMN, CNPY4, GTSE1, TMEM59L, ZNF549, SDHAF1, LOC100128054, RFTN2, MRPL12, CXCL3, RUFY3, CFAP65, ATAD2, MRPL30, LOC100130950, MYH1, MRPL11,
MTAP, SLC25A46, CDKAL1, ITGA1, ZNF883, SLC47A1, TERB2, EIF3H, KCTD13, IL20, LOC284661, VMA22, ERP44, HSF4, MTIF2, OSR1, POMP, RANBP3, MRPL3, NEK11, LMOD1, DNAI3, CCDC93, UQCC6, HSF2BP,
ZNF222, TBX20, CLK1, UBQLN1, HDAC10, ADAT2, KIF9-AS1, TNKS, UBTF, CALHM2, QTMAN, GATC, CHMP4A, PCDHB7, PSKH1, TNFRSF19, CYP39A1, BMP6, REEP5, MCIDAS, KIAA0319L, MTG2, NCOA4, THOC2, KIAA1191,
ZC3H14, NUDT10, MIEF1, MEGF10, G2E3, CNNM4, ANKK1, RAB3GAP1, THSD1, USO1, TBX15, RINT1, MIR4515, MED24, GALNT6, KCNE3, FETUB, PPP1R3C, TRAIP, FAM13A, CIPC, ATP8B1, VBP1, CCDC66, FAT4,
LOC100505549, SRARP, CATSPER4, GRIPAP1, F7, CPXM1, TCTN2, ATP7A, C15orf40, FYRD1, LINC00612, ZWILCH, DNAAF9, CALCRL, SLFN5, TAF13, EXOC5, ATG7, SAE1, AMZ2, OIP5-AS1, SLC38A7, RPGRIP1, ITSN2, GUF1,
NUP107, TEX10, EPB41, ADAD2, SUGT1, RUFY2, ZNF286B, STRIP2, ZNF334, ARMH4, MFNG, COLGALT2, IL1RAPL1, CCDC88A, TCTA, LOC100131289, BLM, ALKBH7, FAM229B, DECR1, GAMT, TRPM7, ZRSR2, LOC389676, ST8SIA3,
PKMYT1, CSTA, SSTR2, MTR, PALLD, ZSCAN12, HEXIM1, CAPNS1, ULBP1, GPALPP1, C19orf53, GALT, AARSD1, PCDHAC1, G3BP2, UQCC3, AURKA, MAD2L1, MIGA2, ARSA, SSH2, RUNX2, GGCT, ARMH3, PCDHA13,
CAND2, C1orf210, ABCB6, MTERF2, ADAM5, LAX1, SPINT1, LOC154872, HDC, SCRG1, AGMAT, RCL1, ZNF875, LOC678655, FADD, IFT172, CREB3L3, PDE4D, ZFAS1, METTL6, MSL3B, GK5, THADA, BCAR4, FER1L5,
FBXW9, TFIP11, TTC8, KRTAP8-1, NTHL1, PTGES, RGS1, NKAPL, MUTYH, CTDSP2, GPAA1, CCDC169, ZBED8, WDSUB1, TARS1, POLRMT, SLC17A2, SCML4, LINC01630, TSGA10IP, FZD6, SCAP, SSMEM1, PPP1R1C, MZT1,
HDAC8, MAGED1, SH2D5, PTGR2, SLC36A4, ASH2L, FAXDC2, TENT5A, OXLD1, PGM2, SLC9A8, FPGT, ADPRS, PPP2R2B, GCC1, MIA2, RRP12, AMOT, IL18, TRAPPC3L, RNF8, ZNF266, SLC35B1, APTX, CBR4,
ZC3H15, HARS2, TRIM65, TMEM41A, SLC27A6, LOC387646, LMOD2, SLC18A1, MFAP5, ZFY, POC1B, FER1L6, MIR206, COL4A4, TOP3A, ZNF843, GALK2, MIR4705, MBNL2, LOC100506343, PTGR1, ZSCAN16, HDAC1, FKBP10, COL7A1,
HSPA4L, ANO5, AMPD3, SLC39A6, SAXO5, USB1, MRPL9, STAG3, ZNF546, WDR93, EPX, WDR83, TUBE1, DDX31, FAM186A, TSHR, PCDHA2, CCDC160, MYBPC1, ANKRD7, GOSR2, EDDM3A, CDHR1, ZNF501, MIR4703,
WDR35, WASH2P, VPS39, LARS2, PDCD1LG2, EXOSC9, MTPN, ZW10, TARS3, CAMKMT, SLFN13, PDE6H, KIFAP3, NTS, ORC1, SNX17, RUSC1, RGS6, TBKBP1, HMOX2, FUBP1, LOC100130855, SPCS1, TMX1, MED15,
MRGPRE, RTL4, TNPO2, NDUFA5, GRHL2, ALKBH1, C2orf69, RFC4, CORO2A, ZNF440, MED28, CDC5L, CD34, SNX3, NOP14, FUT7, MAP4, LOC100859930, CCKBR, LOC100270746, NUP205, DIRC3, PFKFB4, MICU3, DPM3,
MORN2, C22orf23, RNPS1, ZNF37BP, ZNF572, TDG, TPM3, BPGM, TOMM6, GTF2B, BAIAP2L2, MADD, MRPS9, MCTS2, BSG, SYT4, MRPS14, CLDN25, PALM2AKAP2, SLC24A5, XKR4, ZNF140, NCOA5, GOLM2, PCDHGA3,
ATXN7L2, LOC375190, DIS3L, NUCB1, LOC387723, FCGRT, THAP7-AS1, FAM234B, PVR, LOC286238, LOC286189, HFE, CDK2AP2, UCMA, CCDC22, PPP5C, MAPK4, PRTFDC1, SLC35E1, PDP2, NUMBL, CROT, MYO6, ZNF808, TSEN15,
SLC46A3, C5orf34, ZNF622, HEPHL1, AGBL3, DUSP18, KLB, SLC10A7, CMYA5, STAM, LITAF, ACTRT3, COASY, PIGK, NGRN, ENTPD4, RUFY1, CNIH1, BCAN, LINC00310, CES4A, LOC100287792, CENPK, PSMB4, PROZ,
SLC15A5, MEF2B, EFL1, ZNF382, DECR2, GON4L, RAB33B, PTDSS1, ZBTB17, OSBPL1A, SLC16A10, CLPX, CHRDL1, LARP7, MIR4422, PSMC3, MTX2, HYAL2, PSMB2, NIF3L1, SORD, HIVEP3, TCEAL4, ADAM30, OR9G1,
ZNF500, LOC100130581, FNTA, HSD17B14, LAMTOR1, FSD2, SNF8, LOC646851, PSMB7, CLEC5A, FFAR4, BST2, HMGN5, RPS6KB1, DNAH7, LOC100288748, PCNA-AS1, CRYGB, CMTM5, RDH14, IFT122, VTRNA1-2, MDH1, MIRLET7I, TNFAIP6,
TMEM67, UBL7, LOC149134, EAF1, FBXL21P, ZNF264, ITGAD, KICS2, SLC35B4, SEC31A, KIF24, ERGIC3, VCF1, DNAJC5G, MRM3, HADH, ATP5MK, ATP8B5P, TBX6, BDNF-AS, MMP19, LOC440117, ZNF112, SETMAR, MT1H,
RXFP3, NEK3, EME1, ELP6, MT1X, DSC2, TMEM68, DOLK, TP53BP1, ADAMTS3, CES2, SEPTIN12, MAP7D1, EPM2A, FNDC3A, COX7A2, NPTX1, LOC100287765, ZNF470, ZDHHC24, M1AP, GOLGB1, CDC7, GNPDA1, MIR1468,
CDKN2B, BCAS2, ORC5, TAF1D, MKI67, SOD1, ABCD3, MIR155HG, ERG, TRIM25, RAB23, CLINT1, RNF135, RBMS2, ZNF154, GCM2, BIRC3, MAPK7, AGPAT1, DPY30, DYTN, TTC27, TAT, TXLNGY, CUL9,
HSPB2, RPP40, ALKAL1, SETDB2, CD40, VTRNA1-1, TREM2, KCNN4, UBA2, LOC100287944, TECTB, VSIG2, CSTF2, CHSY3, REL-DT, BANK1, SLF2, CFAP210, ZNF230, LOC100505835, LNPK, LOC100628307, RTCB, KLK6, TMEM70,
PKD1L2, MRFAP1, FANCD2, SLC16A5, FPGT-TNNI3K, NRAP, ECT2L, UGT3A2, TPP1, PLPP3, DHX38, PKIB, LOC339803, S100A6, KRT18P55, PCDHGB2, LOC100506013, BBS9, RTCA, SUCLA2, IQCJ, P2RX3, ATG12, ANKRD26, LYN,
PRKG1, SGSM3, NDUFAF7, CEP290, HTR1E, INO80D, LCP2, DYRK1B, MRPL52, RIC3, HIGD2A, ABO, CPLANE2, ZNF780B, AGO3, NSMCE3, WDR18, ARHGAP24, CCDC32, TMEM126A, CRYGA, DCAF10, CD96, SERP1, GPR137,
STK38, PSMD12, SEMG2, KDM5A, ATP6V1E1, DDX20, ZNF221, RNF145, TMPRSS11E, ZCCHC18, BCRP2, SRRM1, CARMIL1, ZNF280A, CACNB1, PSMC3IP, TMEM213, SMDT1, TAF1C, ZNF32, HIPK3, GLT8D2, FAM47E-STBD1, CDH17, HEXA,
ZNF511, ATP6V1F, TMTC3, SAXO2, VDAC3, CYB5A, LMBRD2, TTC14, MIR9-2HG, INHBE, KCNF1, TES, CXCL2, FAM221B, PPIL6, SLC25A32, HIBCH, CAMK2D, NAXD, CDC25C, TCAIM, MGAT3, BTBD10, PAK5, RIC8A,
STPG1, CALHM4, SNX13, GHDC, TOMM7, RAD51AP1, TDP2, STEAP4, PCDHB17P, POLD3, C6orf132, ACTG2, HSPA4, KLHL35, S1PR1, MIR100HG, ZNF529, IP6K1, PIH1D2, TMEM267, LOC728012, LAGE3, MRPL19, SACK1G, GBE1,
STXBP4, DNAJC17, RPL27A, LOC100132215, IFIH1, RPRD1B, C20orf96, PLXDC2, PPOX, CD59, GPX8, PPIG, MPZL3, GGCX, GNG8, PPAT, FAM169A, KLK12, MID2, SLC35B2, HPGD, ZNF841, FHL2, APBA3, LOC284023,
CWF19L1, SLC2A14, SLITRK6, NSFL1C, ELOVL5, TMEM53, MMP25, COX6C, BACE1, SRGN, ARIH1, DPP4, YOD1, GGA1, NPC1, PDAP1, RPUSD3, MAGEL2, CSE1L, CALHM1, POC1B-GALNT4, BANF1, C1D, MBNL3, RGP1,
RBM45, STOML2, NT5E, ATG2B, UPP1, ZNF304, PLBD1, PSMA8, MON1B, PIGS, ERCC3, ABCD2, CHCHD4, IQGAP3, NDUFB5, SLC25A12, PLGRKT, CHD8, BCAT1, DDX12P, CFAP68, TUBA8, PREPL, FGG, PCYT1A,
COA4, ZNF26, ADK, CIMAP3, AGMO, PGA3, DLL1, PLAC9, AK4, SLC38A4, AP3M1, ILK, MAN2B1, SNRPD3, SLC35F1, COA7, ARMC10, CRISPLD2, ZNF772, CDAN1, MELK, RFK, HPN, COPB1, XRN1,
OIP5, C3orf38, RC3H2, EFR3A, FBXO48, SERPINA11, TTTY15, PYROXD2, LOC100506994, IL12RB1, LPAR5, RNF169, LOC729852, SPC25, NUDT12, NAT9, GRIP1, SP140, NXF3, ZFPL1, MRPS21, ADCK2, AKAP8, ANAPC1, ENPP3,
INSYN2B, PF4V1, LOC100132707, UTP20, OPRM1, COMMD1, TWNK, CST9L, RNASEH2A, AKT1S1, IFNGR1, CIMIP5, PDGFC, PEX26, ZFP1, ATG3, HSPB2-C11orf52, SFT2D2, LOC392232, WNT8A, NQO1, DPH3, RSBN1, PPP1R12B, ZNFX1,
ADGRF1, ZSCAN9, AMHR2, C1R, PSMD13, LOC728752, ZNF83, FRMPD4, GLRA3, TMEM215, GAL, DAND5, CCDC40, SMAP1, CAT, ZNF300, COL28A1, SGMS2, FLCN, UBE2J1, PTCD3, HPS5, FAM124B, MRPL58, PRSS8,
LOC730091, TMSB4Y, SLC7A6, SLC4A4, CLEC2B, FBXL12, FBXL13, TSPAN31, C1QTNF1, APIP, PLA2G12A, COA1, ZNF226, SLC25A20, CCR1, ACER2, TSC1, LUZP6, PCDHB15, RHBDL2, RSAD1, LOC645166, PGF, MATCAP1, LOC100505875,
ZNF709, RBBP9, MPLKIP, CFL2, TRAP1, BCCIP, ST20-MTHFS, WDR48, LOC645206, ARHGAP30, EMX1, MBOAT4, INTS7, THY1, INTS15, SH3GL2, MIR519D, CD69, CPVL, OFD1, TTBK2, SQOR, MPP1, AP1S3, SNX14,
CAPS2, MIR4514, MMEL1, AP5B1, PRORP, SNW1, KCTD11, RPL39L, PTPDC1, PAPOLG, LCLAT1, SP110, CCDC77, GAS2L2, ZHX2, GSTM4, TRIM5, PYGO1, MAP2K5, POLR2F, DEPDC1, MRPS7, ARB2A, ENOX2, ANKRD13C-DT,
PPP1R3G, TMEM108, GDAP2, ZNF543, HTRA2, VGLL2, ZNF677, HECTD4, ZCCHC7, RXYLT1, HBS1L, ZNF704, C7orf25, NINJ1, LOC400654, LIN7C, L3MBTL2, CLEC7A, CD83, TBC1D22A, NUPR1, RHOJ, CNTN6, LOC729013, NECAP2,
AP1M1, PLA2G1B, CHDH, EIF3E, DDX4, C6orf89, PLAC8, GNS, LOC100507495, SGPP2, NUP43, GOLPH3, ORMDL1, LOC100130890, UNC5CL, CREBRF, GCA, CIAO2B, EIF4ENIF1, TMEM234, NPY5R, FAM161B, CXXC4, NAA60, LOC285547,
GATA5, SASS6, ZNF350, TMTC2, ATP6V1D, KRT10-AS1, ZCCHC9, SLC7A4, COPZ2, B3GNT6, ACTR3C, SLC9A2, RPUSD4, PLCXD2, C1orf115, NDUFB6, OAS3, EOGT, RSL1D1, MGRN1, EFCAB10, TNR, SDS, RPIA, BCL2L13,
DRAM2, KRIT1, EPB41L4A-AS1, TSLIG2, PRPF38A, AGGF1, DDX46, MRPS26, SGO1, C3AR1, CORO1A, TACR3, AUH, ZBTB8A, MAP1B, LOC100505715, SPO11, NAP1L6P, BBS4, PNMA8B, KLHL8, EIF5A, SWSAP1, LOC257396, ACSM6,
MIR203A, ELP4, GTSE1-DT, NKAPD1, TMEM139, CFAP97, APPL1, TNFRSF10A, NEDD4, SIRAL2, FRY, ZNF823, ATP2C1, ZNF860, CLDN7, MARCHF3, HOGA1, NUDCD2, PDCD6IP, LOC730668, AP1M2, OAS2, POLDIP2, BCO1, GTF3C4,
KCNJ5, ZNF528, GPR156, LRBA, GPATCH3, TRIM41, PACRG, MRPL27, DBH, CFAP298, GAR1, LRMDA, RAVER2, POLA2, NUBPL, DCTN3, SLC31A1, HPS1, BBS1, CDK5RAP2, PML, LOC285540, TMEM175, PLA2G15, ID1,
PCDHB11, CENPW, SUOX, ZNF317, MIR521-1, PPIH, POPDC1, MAN2C1, EFCAB13, CXCL5, MKNK1, HELQ, SULT1C2, ORC3, XYLT2, CCDC85B, EPB41L4A-DT, UQCRH, MGST1, TIMM17A, MAP3K8, ADGB, RABGAP1, CFAP73, LOC729966,
DBNL, PHYHIP, NUF2, ERP29, MINDY3, PI16, NME7, KCNK6, STX4, BTBD1, PCDHB2, SYNPO2, ATL3, ZPR1, ASTL, SP140L, TMX3, ZNF510, NLRC4, MIR516B1, CYP3A4, MIR4683, TTC23L, SLC38A1, IRGC,
ZNF335, ACAD11, MIR202, MESP1, NUDT15, C6orf58, GBGT1, SPACA5, KLHL28, TINAGL1, CCDC81, LINS1, LOC100133612, PRPF31, LOC100507589, SRP19, UTP25, RRP1B, ZNF69, BIRC2, PON2, IGFBP1, ACOT4, ZNF688, GCNT2,
ZNF682, MCHR2, ARMCX4, NEURL2, PM20D1, POP1, ADGRL4, ATF7, MS4A13, CD226, TTC38, LY96, TUG1, MAVS, SELENOW, USH2A, PRPF18, BMP2, DAGLB, CTPS1, BKGD, SLIRP, RCAN2, SERPINB9, ILDR2,
KCNAB1, CHGB, CSTF1, TMEM186, CCT8, CBLB, XKR5, LARGE2, NOC3L, FRAT2, FBXO28, BICRAL, SPTY2D1, PEX5, ZNF71, SNX21, WFIKKN1, ZMYM1, BBS10, H3C1, UBR1, CSDC2, ABCB10, ITFG1, YWHAZ,
F5, IDE, GSPT1, RARA, ZNF774, ZNF577, IDI2-AS1, HAX1, AMER3, MROCKI, GNE, DSTYK, CCN6, GALNT11, TMC2, TIMM8B, ZNF648, AHNAK2, VMA12, RPS19, CHST10, AGO1, CEP44, CMC2, RBMXL1,
ITGAM, SMIM11, IQCJ-SCHIP1, SPATA2L, MITD1, PHGDH, EML5, LOC439990, CAMTA2, C11orf71, NXPH3, FAM111A, UBE2V1, ZNF541, CNGB3, SLC35A3, MDH1B, LRRFIP2, MUSK, LOC440288, ANKRD45, C4BPB, ZNF346, ZNF615, KCTD10,
ALG12, ZNF343, RAB38, HDHD2, LOC647323, SLC66A1LP, LOC91149, SHROOM4, SLC35A2, COMMD3-BMI1, ZNF815P, HID1, DLEC1, GPATCH4, APH1B, CCT3, PCSK2, MANSC1, NIPA1, LAMTOR2, CWF19L2, KCTD16, PGAP4, UBXN7, CHRNA9,
EVPLL, ATG13, PHOSPHO2-KLHL23, TATDN3, TTLL4, TRIP4, FKTN, NHSL1, MBD5, PIP5K1A, CDKN1A, KRT24, SAMD12, PDE8A, HECTD1, DLK2, TMEM185B, AP3S1, GORASP2, SPATA24, SMIM10, NIPSNAP3B, PCDHB14, ACTL6A, IQCC,
LOC100506874, LOC387895, RANBP6, TSNAXIP1, IKBKB, ENO4, TAF4B, TMEM39A, SYNE1, METTL16, SLA, DNTTIP2, CARS2, RNF6, DEPDC4, BLOC1S2, LOC389765, HELT, LDHB, METTL5, AMMECR1, CYP51A1, RNF220, TRIM56, BLID,
ESM1, C2CD4B, SERTAD4, RPS6KA6, UBE2S, ECHDC3, PCNX4, AATF, LOC100505648, LINC-PINT, RHOT1, RIPK2, COL6A5, SLC6A15, WDR7, LAS1L, GPI, MFAP1, HERC3, C5orf22, OR9G9, TMEM212, SLC33A2, ASRGL1, LOC100506207,
CIMIP2B, TRMT61A, CCL11, IL10RA, SKAP2, ZNF214, CCDC181, PRRC2C, FAM120B, WDR45, SELENOI, NMRAL2P, PAX7, IFI27L2, LINC01512, STX18, LOC100506757, PDSS2, TMPRSS5, COG3, RPS15, ANAPC16, PFDN4, MIR4500HG, ABHD10,
TTC39C, BORCS7, CHCHD5, IFNA2, NT5DC1, TMEM14A, NUCB2, COMMD9, USP39, GUCA1C, LINC02913, KLK10, SPATA7, GAPT, ATPSCKMT, PEX12, SLC25A53, GPATCH11, ZNF283, AQP8, VPS26C, PEG10, INTS12, HTR3B, LOC100505483,
ABHD1, WRNIP1, LOC100505854, LENG8, WDR73, TEN1-CDK3, TIMM44, ZC3HAV1L, CYB5R5, PANX1, TP53INP2, LOC400027, SUPV3L1, CNOT2, ZNF749, RASD1, NFATC2, ZNF717, MUL1, RHPN1-AS1, STAP2, SUCLG2, B4GALNT2, SPAG5-AS1, CCDC28A,
GFM2, RAB9A, LOC151484, TIFA, RGS7BP, PHF6, VRK3, TRMT6, GSTA3, OR6C3, LRRC49, DPH5, TOPBP1, GPRASP3, YIPF6, SRD5A3, RAET1K, NONO, ADARB2, TMEM232, COL4A3, CDYL2, GUCY2D, IGFBP6, DBI,
TAF2, HIGD2B, ID3, RASGRF2, SUPT5H, GNL2, MYLK-AS1, PYCARD, ZBED8L, CD33, ABCG2, TFG, MT1F, FRMPD2, NRXN1, NR4A3, SOCS2, HYDIN, C6orf120, YAE1, ASTE1, PARVA, DCAF11, CACYBP, CRYBA1,
CWC25, VPS13B, ARCN1, SYDE1, TEX11, ZNF514, TCEA2, IFIT2, CFAP276, ALG14, ALKBH4, TMPRSS11B, GFOD2, LCP1, ARSK, ANKRD13C, TGS1, TRIM44, LRGUK, DNAJA3, C19orf48P, CNN2, C11orf52, ELMOD2, MC1R,
RPS6, ANKFY1, PHOSPHO2, COMMD3, CCDC43, PRPSAP2, CCNA1, MTREX, DPY19L4, CFAP299, HMG20A, MARS2, MIA-RAB4B, IL2RA, AREL1, SDF2, AGR3, CIART, CNMD, SHISA5, SLC8A3, NUP85, SERINC1, HIKESHI, SNAPC3,
MRPL32, LOC550643, LOC100506866, ZNF490, ELOVL6, MMP3, CLDN12, ZNF628, DEFB1, ZCRB1, PC, CES1P1, USP20, TRAPPC13, ITGA10, ENPEP, PLEKHA4, PLK2, PSMD14, TMEM79, PSMA6, EXOC4, RPL41, GPR39, DHCR24,
ABHD2, RAET1L, METTL21A, TMEM169, PRH1-PRR4, TRAF5, POLR1A, LOC100270679, CCDC39, UBXN8, DORIP1, CSMD3, MED25, MGAT4C, ATP5MG, RCHY1, MISO1, TEN1, SNHG8, CTAGE1, LLPH, ITPR2, WSB1, BATF2, SPARC,
POLD1, TRIM32, STK31, ZNF142, EED, LOC100288846, VPS11, UCHL5, CDK20, LRRC23, C12orf43, C6orf52, LMBR1L, CENPH, ATP5MC3, TRIM21, LINC01549, EFCAB6, PCDHA1, HMGA1P7, KYAT3, CEBPZ, GSTCD, TUBD1, HEATR5B,
RPL23, LOC100129662, RIBC2, CCDC167, THAP6, AHSA1, SOSTDC1, RIDA, NIPAL1, SRRD, PRKAB2, H2AP, FBXW11, ARL1, KBTBD7, MIR638, YTHDC2, OLFML3, NNT, SPAG8, NDUFAF6, VPREB3, KIAA1328, ZNF284, PVALEF,
ADRA2A, GPRASP1, FABP5, EHD1, ALG8, TMEM87A, TOMM70, TPGS2, ADCY8, LOC100131366, ATP1A1-AS1, PLAUR, PTPN5, PPHLN1, SEC11A, GABRB2, ZGRF1, FAM110A, RASAL1, SCGB1D2, ATP5IF1, HTT-AS, PPM1L, SH3GLB1, CYB561D1,
HPS4, MIR143, CCL20, PRSS30P, SNAPC1, MX2, POLR1G, METAP1D, BEND4, RBM22, FBXW5, NEK9, ADGRG6, SARAF, PAH, KDM5C, RAB30, MRPL53, TOP3B, EBP, ERCC6, DHRS4L2, SEPTIN11, ACOT1, INTS8,
SF3B3, AP1G1, NUP93, SFTA1P, AP5M1, REPS1, PIP5KL1, MB21D2, COMMD6, PXMP4, LCA5, PSMG2, PNN, SARS1, PTRHD1, STS, AUNIP, ULBP2, UTP14A, ZNF557, CDCP2, ABCA6, RUNDC1, SIRAL1, CMPK2,
NAA38, ZNF442, LOC284385, COPG1, UBE3D, IQCB1, MYOCD, TMEM150A, TANGO2, KCNA4, RLN1, GPRC5A, MPHOSPH10, CST2, DPYSL3, TMPRSS6, OPTN, R3HCC1, NDUFS4, ANPEP, CLEC1A, ITGB3BP, SLC16A4, VAV3, ZNF584,
ZNF41, POFUT1, NMRK2, ADAP2, SEC11C, PNPLA8, LINC02872, S1PR2, DDX19B, PDXDC1, HHLA1, MOGAT1, GOT1L1, LOC386597, WDR55, MXI1, PKIA, ATR, F2RL1, ACOXL, ACD, ZNF530, ZNF19, DNAJC18, CASK,
ABHD4, LOC148413, VTI1B, AOC1, TCF4, GUK1, SPRR2F, KNG1, ACP2, THUMPD1, HERPUD1, CDC123, MIR4500, PRPH, IDI1, CILK1, ABHD14B, NAP1L2, PRKD1, PCDHB9, CAPN1, EIF2B4, DNALI1, PER3, NUDCD3,
COIL, SNRPB2, TBC1D8B, MRPL43, ZNHIT1, INTS13, CD2, ZNF776, FOLR1, PCDHGA10, PDXDC2P, SLC25A27, OGFOD2, FLT3, ZCCHC17, RPL36, PCYT1B, DRP2, CETN3, ERICH6B, RETREG1, FARSA, CNTNAP5, GYS1, CHAC2,
CRYBB2, LINC00626, TRMT61B, ASXL1, FAM13B, CAGE1, SLC25A17, TMEM176A, EXOSC3, SLC52A1, TGFBR2, DNASE1L1, CDH19, GPR151, RUSF1, ZNF833P, TRIAP1, TIPIN, CEP95, B3GNT1, BBS2, BABAM2, SCD5, C1orf87, C1orf174
